Organism: Mus musculus
Source: MSigDB 2026.2.Mm, Mammalian Phenotype Ontology

Members (19):
- Prlhr (prolactin releasing hormone receptor)
- Hdac4 (histone deacetylase 4)
- Rxfp4 (relaxin family peptide receptor 4)
- Atp2b1 (ATPase, Ca++ transporting, plasma membrane 1)
- Gpr83 (G protein-coupled receptor 83)
- Sis (sucrase isomaltase)
- Fezf2 (Fez family zinc finger 2)
- Cd36 (CD36 molecule)
- Csk (c-src tyrosine kinase)
- Unc79 (unc-79 homolog)
- Per2 (period circadian clock 2)
- Eif2ak4 (eukaryotic translation initiation factor 2 alpha kinase 4)
- Oxt (oxytocin)
- Bcat2 (branched chain aminotransferase 2, mitochondrial)
- Acads (acyl-Coenzyme A dehydrogenase, short chain)
- Itpr3 (inositol 1,4,5-triphosphate receptor 3)
- Disc1 (disrupted in schizophrenia 1)
- Slc6a1 (solute carrier family 6 (neurotransmitter transporter, GABA), member 1)
- Per1 (period circadian clock 1)

Gene list: MP_ABNORMAL_FOOD_PREFERENCE
the desire to eat more or less food than average, or to eat unusual foods
Exact source: MP:0001432
